# AKNA (AT-hook transcription factor)

Organism: Homo sapiens
Source: ChEA3 tissue library, liver
Content: genes co-expressed with the factor in samples of this tissue

Co-expressed genes (300):
CCDC88B, PLCB2, MYO1F, CYTH4, ARHGEF1, RIN3, LSP1, PIK3R5, GMIP, SLA, JAK3, TMC8, LCP2, LINGO3, ARHGAP30, CORO7, ZBP1, HCLS1, THEMIS2, WAS, MAP4K1, TRPM2, IL10RA, VAV1, FGR,
FMNL1, ARHGAP4, ITGAM, TNFRSF1B, LIMD2, GPR132, ITGAX, CORO1A, ADA2, APOBR, RASAL3, ARHGAP45, RNF166, MYO1G, GRK2, PLEKHO2, CD8A, IL12RB1, S1PR4, ITGAL, ABHD17A, PTK2B, FGD2, CARMIL2, ITGB2,
PARVG, TBC1D10C, SH3BP2, NCF1C, GFI1, SIPA1, FGD3, RGS19, BCL11B, ABI3, SEPTIN1, P2RY8, NCF1, CYTIP, NCF1B, DEF6, SPI1, PIK3CD, STK10, NFAM1, AGAP2, RASGRP2, ARID5A, RCSD1, FBXL14,
SNX20, SLC15A3, LILRB2, GRK6, ACAP1, NLRC5, DGKZ, PTPN6, IGHM, CD6, CCL3L3, IGHV5-51, IGHG2, LAIR1, MIDN, IGHJ4, TAGAP, GBP5, IL17RA, IGHV3-7, DOCK2, IGHJ3, CD37, HK3, TYROBP,
TNK2, DOK3, ARHGAP25, SH2D3C, TNF, IGHA2, RGL4, IGHV3-66, ZNF831, PREX1, OSCAR, SMAP2, KCNAB2, RUNX3, MMP25, IGHA1, GPR15, IGHV3-23, IGHJ1, IGHJ3P, LILRB3, SOCS1, CD53, MMP8, KIF21B,
MEI1, KLF2, TLNRD1, PSTPIP1, CXCR1, ADGRE5, IGHJ5, CD38, PRAM1, LAX1, PIM2, CCDC88C, ZFP36, IGHJ2, ATP2A3, C5AR1, OTUD1, SUN2, LAPTM5, RETN, MMP9, SASH3, NLRP3, TAPBP, FNBP1,
RELT, CD300A, EMB, CSF1R, CH17-224D4.2, TYK2, IGHV3-71, PTPRCAP, MOB3A, IGHV3-15, FOSB, CH17-60O17.7, SLC11A1, RAC2, IGHV3-35, ICAM3, ITK, IGHV3-72, TRAF3IP3, HCK, ELL, CD2, IRF1, IER2, LTF,
SH2D2A, NCKAP1L, OSM, GIMAP5, POU2AF1, JUNB, TAMALIN, PGLYRP1, TNFAIP3, TAP1, RP11-1166P10.8, HLA-F, PTGER4, FBRSL1, IL16, CD83, CEACAM4, CD163, IGHV1-45, C1QC, DEFA1B, IGHV3-54, LCP1, FAM157A, JUN,
SBNO2, ADAM8, DOCK8, ZAP70, PPP1R15A, ELANE, MZB1, SYK, ATG16L2, PRRT4, GIMAP1, PDZD4, RP11-686D22.10, CEBPE, MLNR, ZFP36L2, OR2B11, PRTN3, AZU1, RASSF5, PLEK, CD48, CTSG, APOBEC3G, MPO,
NLRC3, RP1-85D24.3, IGLV8-61, HSPA7, TCIRG1, IGHV4-4, IGHV3-41, PTPRE, HAVCR2, IGHJ2P, DEFA3, SLC38A9, CSK, IKZF3, SLAMF7, HSH2D, FUT7, EFHD2, CCL4L2, LAT2, RAB44, IFFO1, IRS2, CEBPB, IL1B,
LRRC25, DEFA1, TIGIT, CD79A, CA1, IGHV3-47, MTCYBP22, FPR1, IGKV2-24, CYTH1, RP11-1094M14.8, MAP3K3, GPR84, FCMR, RASGRP4, ARRB2, MAP1S, IGHV3OR16-9, AC018755.18, LLNLF-173C4.2, PTPRC, IER5, EGR4, BPI, SEMA4A,
ALOX5AP, RNPEPL1, CST7, RP11-192H23.4, WDFY4, C15orf40, GZMM, IKZF1, HCG4P11, IGHV3-19, SOCS3, CARD11, FRAT1, CXCR3, IGHV3-76, CYBC1, IGHV3-74, DEFA4, FCRL3, IGLV7-43, SLAMF6, RASGRP1, CFAP144P2, CIC, PVRIG
